autosomal dominant nonsyndromic deafness 66
Homo sapiens, Rat Genome Database disease ontology annotations

An autosomal dominant nonsyndromic deafness that has material basis in mutation in the CD164 gene on chromosome 6q21.

Identifier: DOID:0110587
Synonyms: autosomal dominant deafness 66; autosomal dominant nonsyndromic hearing loss 66; CD164-RELATED CONDITION; DFNA66
Parent terms: is a autosomal dominant nonsyndromic deafness
Evidence codes: IAGP association of genotype and phenotype

Genes annotated directly (1):
- CD164 (CD164 molecule): IAGP from OMIM; IAGP from ClinVar PMID:24033266; IAGP from ClinVar PMID:25741868; 1 more
